Gene list: positive regulation of nucleotide metabolic process
Species: Homo sapiens
Database: Harmonizome dataset GO Biological Process Annotations 2015
Description: Any process that activates or increases the frequency, rate or extent of the chemical reactions and pathways involving nucleotides. (Gene Ontology, GO_0045981)
Link: http://amigo.geneontology.org/amigo/term/GO:0045981
Set type: biological process

Genes (113):
- ABCA1 (ATP binding cassette subfamily A member 1)
- ACR (acrosin)
- ADCY7 (adenylate cyclase 7)
- ADCYAP1 (adenylate cyclase activating polypeptide 1)
- ADCYAP1R1 (ADCYAP receptor type I)
- ADM (adrenomedullin)
- ADORA2A (adenosine A2a receptor)
- ADORA2B (adenosine A2b receptor)
- ADORA3 (adenosine A3 receptor)
- ADRB1 (adrenoceptor beta 1)
- ADRB2 (adrenoceptor beta 2)
- ADRB3 (adrenoceptor beta 3)
- AKAP12 (A-kinase anchoring protein 12)
- AKAP5 (A-kinase anchoring protein 5)
- APOE (apolipoprotein E)
- AVP (arginine vasopressin)
- AVPR2 (arginine vasopressin receptor 2)
- CALCA (calcitonin related polypeptide alpha)
- CALCR (calcitonin receptor)
- CALCRL (calcitonin receptor like receptor)
- CAP1 (cyclase associated actin cytoskeleton regulatory protein 1)
- CAP2 (cyclase associated actin cytoskeleton regulatory protein 2)
- CHRM1 (cholinergic receptor muscarinic 1)
- CHRM2 (cholinergic receptor muscarinic 2)
- CHRM3 (cholinergic receptor muscarinic 3)
- CHRM4 (cholinergic receptor muscarinic 4)
- CHRM5 (cholinergic receptor muscarinic 5)
- CRH (corticotropin releasing hormone)
- CRHR1 (corticotropin releasing hormone receptor 1)
- CXCL10 (C-X-C motif chemokine ligand 10)
- CXCL11 (C-X-C motif chemokine ligand 11)
- CXCL9 (C-X-C motif chemokine ligand 9)
- DRD1 (dopamine receptor D1)
- DRD3 (dopamine receptor D3)
- DRD4 (dopamine receptor D4)
- DRD5 (dopamine receptor D5)
- EDNRA (endothelin receptor type A)
- FSHR (follicle stimulating hormone receptor)
- FZD2 (frizzled class receptor 2)
- GCG (glucagon)
- GHRH (growth hormone releasing hormone)
- GHRHR (growth hormone releasing hormone receptor)
- GIPR (gastric inhibitory polypeptide receptor)
- GLP1R (glucagon like peptide 1 receptor)
- GNAL (G protein subunit alpha L)
- GPER1 (G protein-coupled estrogen receptor 1)
- GPR161 (G protein-coupled receptor 161)
- GPR21 (G protein-coupled receptor 21)
- GPR3 (G protein-coupled receptor 3)
- GPR52 (G protein-coupled receptor 52)
- GPR65 (G protein-coupled receptor 65)
- GSK3A (glycogen synthase kinase 3 alpha)
- GUCA1A (guanylate cyclase activator 1A)
- GUCA1B (guanylate cyclase activator 1B)
- GUCA1C (guanylate cyclase activator 1C)
- GUCA2A (guanylate cyclase activator 2A)
- GUCA2B (guanylate cyclase activator 2B)
- GUCY1A1 (guanylate cyclase 1 soluble subunit alpha 1)
- GUCY1A2 (guanylate cyclase 1 soluble subunit alpha 2)
- HRH1 (histamine receptor H1)
- HRH2 (histamine receptor H2)
- HRH3 (histamine receptor H3)
- HRH4 (histamine receptor H4)
- HTR4 (5-hydroxytryptamine receptor 4)
- INSL3 (insulin like 3)
- LHCGR (luteinizing hormone/choriogonadotropin receptor)
- MC1R (melanocortin 1 receptor)
- MC2R (melanocortin 2 receptor)
- MC3R (melanocortin 3 receptor)
- MC4R (melanocortin 4 receptor)
- MC5R (melanocortin 5 receptor)
- MRAP (melanocortin 2 receptor accessory protein)
- MRAP2 (melanocortin 2 receptor accessory protein 2)
- MTNR1A (melatonin receptor 1A)
- NF1 (neurofibromin 1)
- NOS1 (nitric oxide synthase 1)
- NOS2 (nitric oxide synthase 2)
- NOS3 (nitric oxide synthase 3)
- NPPC (natriuretic peptide C)
- NPR1 (natriuretic peptide receptor 1)
- NTRK1 (neurotrophic receptor tyrosine kinase 1)
- NTRK2 (neurotrophic receptor tyrosine kinase 2)
- OSTN (osteocrin)
- P2RY11 (purinergic receptor P2Y11)
- PARK7 (Parkinsonism associated deglycase)
- PF4 (platelet factor 4)
- PID1 (phosphotyrosine interaction domain containing 1)
- PINK1 (PTEN induced kinase 1)
- PPARGC1A (PPARG coactivator 1 alpha)
- PRKCA (protein kinase C alpha)
- PTGIR (prostaglandin I2 receptor)
- PTH (parathyroid hormone)
- PTHLH (parathyroid hormone like hormone)
- RACK1 (receptor for activated C kinase 1)
- RAF1 (Raf-1 proto-oncogene, serine/threonine kinase)
- RAMP1 (receptor activity modifying protein 1)
- RAMP2 (receptor activity modifying protein 2)
- RAPGEF3 (Rap guanine nucleotide exchange factor 3)
- RCVRN (recoverin)
- RLN2 (relaxin 2)
- RUNDC3A (RUN domain containing 3A)
- RXFP2 (relaxin family peptide receptor 2)
- TAAR1 (trace amine associated receptor 1)
- TAAR2 (trace amine associated receptor 2)
- TAAR5 (trace amine associated receptor 5)
- TAAR6 (trace amine associated receptor 6)
- TAAR8 (trace amine associated receptor 8)
- TIMP2 (TIMP metallopeptidase inhibitor 2)
- TSHR (thyroid stimulating hormone receptor)
- UCN (urocortin)
- VIP (vasoactive intestinal peptide)
- VIPR2 (vasoactive intestinal peptide receptor 2)
- WNT5A (Wnt family member 5A)
